Transcription factor: ZFP69 (ZFP69 zinc finger protein)
Species: Homo sapiens
Database: ChEA3 tissue library, fibroblast
Content: genes co-expressed with the factor in samples of this tissue

Co-expressed genes (300):
ATP6V0E1P1, EIF5AP3, OPN1MW, SUGT1P2, BANF1P1, AKIRIN2P1, RPSAP13, IFIT1P1, RP13-210D15.9, MEPE, MLH3, MTCO2P19, CALML4, NRG4, RP11-277I20.3, ZNF717, DCST2, AGKP1, ASIC3, RPL23AP39, DCAF10, UQCRHP3, E2F2, RP11-397A15.4, KRT90P,
GPANK1, RP3-365I19.2, MTFR1, MTND2P16, RPL23AP32, IQCB1, ADAMTS3, HPS4, TRIM45, NEMP2, RP11-314N13.10, RASGRP4, RP1-73A14.1, SIRT4, RIOK1, HMGB1P14, ITSN2, MLYCD, ATAD5, CEP97, RMI2, KDM5A, AMZ2P1, KCNMB3, NPM1P9,
CRELD2, NPIPA5, NFE2L2, USP43, BRCA1, VEZF1, DOP1A, TATDN2P2, CHAF1A, RP11-70F11.2, RP11-391J13.1, TAF3, MDH1B, CTD-2613O8.1, TRNT1, PRR5-ARHGAP8, BIN2, SMIM35, RP5-966M1.7, ARHGEF19, PHLDB3, NPIPB5, MTUS2, CENPU, RP11-8P13.1,
ANKRD36C, GRTP1, CCDC73, CD200R1L, PHIP, RPS15AP10, UBE2Q2P1, ZNF876P, SAPCD1, KB-1683C8.1, RP11-757C15.4, RUSF1, TDRD6, CPT2, RBM4B, LRIT3, SOWAHC, FRMD5, RNGTT, ZFYVE16, FAN1, LHFPL6, INIP, RPS14P4, PPP1R42,
DAB1, STRAP, RP11-449D8.3, NPIPB1P, RP11-467J12.3, CEP295, HCN3, DDX1, RPS11P5, TRIM60, ATP5PDP2, MROH8, PRR4, WHAMMP2, HNRNPCP8, DDX46, THRAP3, NPM1P17, RP11-404E12.1, RPL21P41, ALDH7A1P1, VTI1BP4, USP14, RP3-468K18.5, RMI1,
RPS20P1, DDX20, CYCSP40, MT1M, TAS2R63P, PEX13, CTD-2224J9.7, KLF3P1, RFXANK, TRGV2, HSD17B7P1, BBS10, ZNF37BP, CEP164, SLC12A8, ANKRD30A, IL4, CRNKL1, PSMF1, WDR93, TRGV4, CPNE5, AC013429.4, ARL13A, RBM26,
RPL32P34, SIDT2, IL15RA, TTLL10, ADGRA3, NSRP1, FNTA, EEF1AKMT2, PHKB, NFKBID, GRAMD2A, AKR1B15, HOXD10, AC002543.2, CDADC1, LSM6P2, MTHFD2L, CTSW, LILRB1, PEAR1, CTD-2583A14.11, BAZ1A, ANKRD44, CDC45, MTCYBP22,
FAM76B, HMGN1P10, TRGV1, RP11-1166P10.7, AC005017.2, RP11-33A14.3, PLK5, RP11-851M3.1, RP11-287D1.3, SLC17A4, DDX11L2, POP4, PRDX3P3, SPG11, RP11-397G5.2, ZNF793, PDIA5, DYNLT2B, MARVELD1, RPL17P40, CCDC148, GAD1, RP3-477M7.5, SLC33A1, RP11-114N19.5,
LTV1, TM4SF19, STX1B, MTND1P11, LMBRD1, TIGD7, CHIT1, RNF214, RP11-174O3.3, SANBR, AP000322.53, CH507-396I9.3, CICP12, ANKRD26, RP11-347C12.1, LL0XNC01-116E7.5, PRSS38, NUP37, CYP4V2, OXER1, RPL23AP84, DNA2, ZNF706, CTD-2049O17.1, RPS11P6,
DNAH6, ZNF29P, EBAG9, MRFAP1, CCDC150, DDX11L10, GTSF1, CGRRF1, TMEM265, AP3M1, AC244489.1, UBXN8, GTPBP3, ST13P18, DDX11L5, POU5F1P5, TRGV7, MANEA, FUT6, PPP1R3E, PARP6, UTP23, DNAJC18, SLC25A5P3, EPHA4,
PARP11, DNAJB13, GALNT18, RNF123, SLFN12, CD37, CDK3, PCDHGA1, FAM177A1, PRAP1, RP13-36G14.3, RP11-531F16.3, NPIPA8, EAF2, ZNF595, ARFIP1, CHRM2, CHD1, LARP4P, VXN, ATP6V1H, RP11-28O3.1, SUCO, ASPRV1, GPR171,
AP000275.65, RP11-502F1.2, SMG1P4, RP11-343C2.10, FMO5, EIF3EP2, DIRAS2, AL049758.2, IFT56, ALDH7A1, C1orf141, SF3B5, RP11-295P9.2, SMIM18, AC005682.6, PLA2G4E, NPIPA1, ACTN4P1, RPL7P25, SLC2A8, FPR2, CYLC2, SLC22A25, POLR2H, AL590762.11
